ROCK2 (Rho associated coiled-coil containing protein kinase 2)
Homo sapiens, KEA3, BioGRID 2021 library

Content: binding partners from BioGRID

Interacting proteins (48):
- ABCC6 (ATP binding cassette subfamily C member 6)
- ADD2 (adducin 2)
- APEX1 (apurinic/apyrimidinic endodeoxyribonuclease 1)
- BRCA2 (BRCA2 DNA repair associated)
- CDC5L (cell division cycle 5 like)
- CDKN3 (cyclin dependent kinase inhibitor 3)
- CYLD (CYLD lysine 63 deubiquitinase)
- DCAF15 (DDB1 and CUL4 associated factor 15)
- DNAJB11 (DnaJ heat shock protein family (Hsp40) member B11)
- EFTUD2 (elongation factor Tu GTP binding domain containing 2)
- EGFR (epidermal growth factor receptor)
- ELAVL1 (ELAV like RNA binding protein 1)
- FBXO42 (F-box protein 42)
- GPHN (gephyrin)
- H2BC21 (H2B clustered histone 21)
- HNRNPCL2 (heterogeneous nuclear ribonucleoprotein C like 2)
- HRAS (HRas proto-oncogene, GTPase)
- HULC (hepatocellular carcinoma up-regulated long non-coding RNA)
- IKBKE (inhibitor of nuclear factor kappa B kinase subunit epsilon)
- KCNJ2 (potassium inwardly rectifying channel subfamily J member 2)
- KRAS (KRas proto-oncogene, GTPase)
- LAMP1 (lysosome associated membrane protein 1)
- LMNA (lamin A/C)
- LRPAP1 (LDL receptor related protein associated protein 1)
- LZTFL1 (leucine zipper transcription factor like 1)
- MAGEC1 (MAGE family member C1)
- MDP1 (magnesium dependent phosphatase 1)
- MTA2 (metastasis associated 1 family member 2)
- MYL2 (myosin light chain 2)
- NRAS (NRAS proto-oncogene, GTPase)
- NTRK1 (neurotrophic receptor tyrosine kinase 1)
- PDPK1 (3-phosphoinositide dependent protein kinase 1)
- PLEKHA4 (pleckstrin homology domain containing A4)
- POLR1C (RNA polymerase I and III subunit C)
- PTPRF (protein tyrosine phosphatase receptor type F)
- RABGEF1 (RAB guanine nucleotide exchange factor 1)
- RACGAP1 (Rac GTPase activating protein 1)
- RHOA (ras homolog family member A)
- RHOBTB1 (Rho related BTB domain containing 1)
- ROCK1 (Rho associated coiled-coil containing protein kinase 1)
- SNU13 (small nuclear ribonucleoprotein 13)
- SNW1 (SNW domain containing 1)
- STK16 (serine/threonine kinase 16)
- TRIP4 (thyroid hormone receptor interactor 4)
- VIRMA (vir like m6A methyltransferase associated)
- WASHC2A (WASH complex subunit 2A)
- WASHC5 (WASH complex subunit 5)
- ZW10 (zw10 kinetochore protein)
